Organism: Caenorhabditis elegans
Source: WormEnrichr library GO Biological Process AutoRIF Predicted zscore
Set type: genes predicted for the term from their co-expression with genes already linked to it

Genes (200):
sipa-1 nhr-88 F10E7.9 nhx-4 syg-1 B0198.3 bug-1 T28D6.4 gbb-1 F25F8.1 rig-3 cdka-1 unc-13 pdfr-1 DH11.5 gpa-7 cest-26 pde-1 syx-2 nhr-20 sad-1 K05F1.6 trk-1 dgk-5 rpm-1
tpa-1 nrx-1 lin-2 tol-1 nhr-138 dip-2 ptp-1 mef-2 ikb-1 kin-29 unc-94 magi-1 zag-1 snx-27 C34F6.10 plx-2 mnk-1 pitp-1 pef-1 lin-14 dmsr-8 daf-5 miz-1 Y64G10A.7 F28C1.3
unc-103 tbc-8 abts-3 adm-2 ccb-1 ckr-2 unc-44 unc-41 tps-1 jnk-1 slo-1 Y39G10AR.11 plc-1 zfh-2 rgs-6 ptl-1 rbf-1 frm-7 F53C3.5 egl-10 nhr-40 nlr-1 nhl-3 K02A6.3 marc-5
gfrl-1 klc-2 ist-1 spc-1 hif-1 mig-39 nhr-1 ndrr-2 olrn-1 C29H12.6 unc-51 ptp-3 shn-1 ckk-1 che-12 unc-80 lgc-39 dgk-1 mpz-1 ida-1 exc-7 aex-3 unc-108 max-1 mapk-15
R04E5.8 T12A7.2 ZC443.3 M02E1.1 pry-1 unc-10 bam-2 daf-19 unc-26 qui-1 fmil-1 M03C11.1 F33G12.6 Y43F8C.3 rpi-2 nca-2 tom-1 lst-6 hlh-30 dep-1 daf-4 gid-2 kpc-1 klp-4 jip-1
madd-2 seb-3 T13H5.1 che-3 nhr-4 atgp-1 nhr-6 clp-4 W03G11.4 T04C9.1 unc-79 cpna-5 rig-1 fbxl-1 lin-59 jac-1 mig-38 ZK287.1 tax-6 unc-36 H10E21.5 egl-8 camt-1 glc-3 rbc-1
F32B5.7 dnbp-1 vhp-1 F26F12.3 cest-19 syd-1 K09F5.6 lin-17 unc-2 unc-9 toe-4 frm-3 ilcr-1 zfp-1 unc-53 F20D6.8 F21C10.3 ipla-2 unc-16 Y54G2A.26 frm-8 T28B11.1 egl-19 gpcp-1 exc-5
R05G6.10 pde-4 unc-70 jph-1 twk-2 unc-73 zoo-1 F28E10.1 grk-1 dop-5 arcp-1 egl-2 unc-18 unc-14 sma-9 sup-37 wdfy-3 dyn-1 pde-3 pkc-1 hda-4 mgl-3 mfsd-6 pac-1 toca-1

Gene list: intracellular protein transmembrane transport (GO:0065002)
